# Sheehan syndrome

Organism: Homo sapiens
Source: Enrichr library Rare Diseases AutoRIF ARCHS4 Predictions
Set type: genes associated with a disease
Resource: https://amp.pharm.mssm.edu/geneshot/

Genes (200):
AGXT, UGT2B4, CFB, ANG, HPD, CYP4A22, AMDHD1, PC, ADH1A, F5, AGT, ABCB4, CYP27A1, A1BG, BAAT, HLF, AKR1C4, COL27A1, F12, EHHADH, ASGR2, A1CF, SLC13A5, INHBC, SERPINA5,
DUSP9, C8B, SLC17A9, APOM, SDS, BPIFB2, RGN, MASP2, C3, ASGR1, HGD, RP4-608O15.3, GLYCTK, TDO2, PGLYRP2, SLC39A14, CYP4A11, APOC2, MBL2, SERPINA7, PLG, SERPINC1, FMO3, PCK2, F11,
UROC1, F10, CYP2C8, PON1, SAA4, UGT2B7, A2M, APOC1, HNMT, ALB, ACSM2B, HPR, MLXIPL, GJB1, C2, GLTPD2, AFM, SERPINA4, MST1, APOA2, RP5-966M1.6, SLC22A1, C4B, GLUD1, MST1P2,
FTCD, APOH, ABCG5, BHMT2, SLCO1B1, ACOX2, SEC16B, SERPINA11, APOA5, CPB2, C8A, CPN1, AMBP, SERPINF2, LRG1, ORM1, HNF4A, CYP2C9, F7, CRYAA, SLC38A3, ORM2, ITIH4, F13B, C4B_2,
GCKR, PCSK6, CFHR5, FGL1, ABCG8, ACSS3, POR, ACSM5, PIPOX, RRBP1, SLC25A47, CP, MTND4P20, PROC, ADH6, IGFBP1, GYS2, MAT1A, HRG, GPC3, ABCC6, C9, VTN, PRODH2, UGT2B10,
AHSG, G6PC1, HGFAC, AGFG2, APOF, CYP8B1, F9, RBP4, ACSM2A, UGT1A4, APOC3, C6, NR1I2, CFHR2, ITIH3, TAT, HAO2, SEMA4G, HYAL1, ARHGEF10L, HPX, NR1H4, F2, DPYS, HSD17B6,
SERPINA1, TMPRSS6, UGT2B27P, SARDH, CYP2D6, ANGPTL3, TF, C4A, TMT1A, FGB, CYP2E1, HPN, ADH4, HAO1, CFI, SERPINA3, SLC2A2, APOB, SNTB1, SERPINF1, FMO5, ARG1, FGG, C2orf72, SLC22A7,
RP11-903H12.5, PAH, ACOT12, CFHR3, EPHX1, PLGLB2, APOC4-APOC2, ABCC2, APCS, ITIH2, SELENOP, ALDH4A1, HP, TFR2, KNG1, TM4SF5, FGFR4, SMLR1, C4BPA, ITIH1, C5, C3P1, ATRN, SERPIND1, FGA
